# pleomorphic xanthoastrocytoma

Organism: Homo sapiens
Source: Alliance of Genome Resources disease annotations
Evidence codes: IAGP association of genotype and phenotype; IEA electronic annotation; IEP expression pattern

A low grade glioma that is characterized by pleomorphic and lipidized cells expressing GFAP often surrounded by a reticulin network and eosinophilic granular bodies.

Associated genes (3):
- BRAF (B-Raf proto-oncogene, serine/threonine kinase): implicated, IAGP PMID:25346165
- POLE (DNA polymerase epsilon, catalytic subunit): implicated via orthology, IEA based on POL2 (Sce)
- TSC1 (TSC complex subunit 1): marker, IEP PMID:16909113

Identifier: DOID:4852
Synonyms: Pleomorphic Xantho-astrocytoma; PXA
Parent terms: is a low grade glioma
